Pathway: phenytoin pharmacodynamics pathway
Species: Homo sapiens
Database: Rat Genome Database Pathway Ontology annotations
Description: The pathway of phenytoin-target interaction and of the biochemical or physiological responses to drug. The drug is used as an anti-seizure medication and also for certain heart arrhythmias. Genetic variations can cause differences in the response of the organism to the drug.
Identifier: PW:0002335
Parent terms: is a phenytoin drug pathway
Evidence codes: EXP inferred from experiment

Genes annotated directly: EXP from SMPDB (82):
KCNJ8 PDIA2 CACNA1H CYP2C19 DNAJB11 CHRM2 TNNT3 PLN COMT CACNA1C PRKACA PDIA4 RYR2 HCN4 TPM2 TNNT1 CACNB1 ATP2A2 TPM1 DLG1 ATP1B4 KCNIP2 KCNQ1 KCNE1 CALM1
KCNJ3 PRKAR1A ATP1B1 HYOU1 PPIB AGTR1 CYP2C9 CYP2E1 ATP1B2 TNNC2 KCND3 TNNI3 ERP29 SDF2L1 KCNJ4 ABCC9 KCNA5 UGT1A9 PDIA6 KCNJ5 ATP1A3 ATP1A4 TNNC1 UGT1A6 EPHX1
KCNJ11 ADRB1 KCNJ2 ATP1A2 SNTA1 UGT1A4 TNNI1 FXYD2 SLC8A1 SNTB1 KCNK1 PLCB1 HSPA5 CYP3A4 ALG10B SCN5A TNNT2 CACNA1G ATP1B3 NQO1 CYP1A2 ATP1A1 ITPR1 SNTB2 UGT1A1
MYLK KCNH2 CACNA2D2 TNNI2 ABCC8 HSP90B1 KCNE2
